Organism: Saccharomyces cerevisiae S288C
Source: Gene Ontology annotations
Aspect: biological process
Evidence codes: IBA biological aspect of ancestor; IEA electronic annotation; IGI genetic interaction; IMP mutant phenotype; IPI physical interaction

Genes annotated directly (12):
- TRS130 (transport protein particle complex II subunit TRS130): involved in, IMP PMID:16314430; IBA
- TCA17 (Tca17p): involved in, IMP PMID:19220810; IBA
- YPT32 (Rab family GTPase YPT32): involved in, IGI with YPT31 PMID:15537705; IEA
- RCY1 (Rcy1p): involved in, IMP PMID:15537705
- ATG20 (Atg20p): involved in, IGI with SNX41 PMID:12554655; IGI with SNX4 PMID:12554655; IMP PMID:12554655; IPI with SNX4 PMID:12554655
- ENT5 (Ent5p): involved in, IGI with ENT3 PMID:20658963
- TRS20 (TRAPP subunit TRS20): involved in, IBA
- ENT3 (Ent3p): involved in, IGI with ENT5 PMID:20658963
- TRS120 (TRAPPII-specific subunit TRS120): involved in, IMP PMID:16314430; IBA
- YPT1 (Rab family GTPase YPT1): involved in, IMP PMID:20059749
- SNX4 (Snx4p): involved in, IGI with ATG20 PMID:12554655; IGI with SNX41 PMID:12554655; IMP PMID:12554655; IPI with ATG20 PMID:12554655; 1 more
- YPT31 (Rab family GTPase YPT31): involved in, IGI with YPT32 PMID:15537705; IEA

GO term: early endosome to Golgi transport
The directed movement of substances from early endosomes to the Golgi.
Identifier: GO:0034498
Synonyms: PGE to Golgi transport; post-Golgi endosome to Golgi transport
Parent terms: is a retrograde transport, endosome to Golgi; is a Golgi vesicle transport
